positive regulation of Ras protein signal transduction
Xenopus tropicalis, Gene Ontology annotations

Any process that activates or increases the frequency, rate or extent of Ras protein signal transduction.

Identifier: GO:0046579
Synonyms: up regulation of Ras protein signal transduction; up-regulation of Ras protein signal transduction; upregulation of Ras protein signal transduction
Parent terms: is a regulation of Ras protein signal transduction; is a positive regulation of small GTPase mediated signal transduction
Regulates: positively regulates Ras protein signal transduction
Aspect: biological process
Evidence codes: IBA biological aspect of ancestor

Genes annotated directly (1):
- whr1 (winged helix repair factor 1): involved in, IBA
